GO term: protein deadenylylation
Species: Mus musculus
Database: Gene Ontology annotations
Description: The removal of an adenylyl group (adenosine 5'-monophosphate; AMP) from a protein amino acid.
Identifier: GO:0044602
Synonyms: protein deAMPylation
Parent terms: is a protein denucleotidylation
Aspect: biological process
Evidence codes: ISS sequence or structural similarity

Genes annotated directly (1):
- Ficd (FIC domain containing): involved in, ISS
